# peripheral T cell tolerance induction

Organism: Rattus norvegicus
Source: Gene Ontology annotations
Aspect: biological process
Evidence codes: IBA biological aspect of ancestor; IEA electronic annotation; ISO sequence orthology

Tolerance induction of T cells in the periphery, in this case, any location in the body other than the thymus.

Genes annotated directly (1):
- Aire (autoimmune regulator): involved in, IBA; IEA; ISO

Identifier: GO:0002458
Synonyms: peripheral T lymphocyte tolerance induction; peripheral T-cell tolerance induction; peripheral T-lymphocyte tolerance induction
Parent terms: is a T cell mediated immunity; is a peripheral tolerance induction; is a T cell tolerance induction
